GO term: (3R)-3-hydroxyacyl-CoA dehydrogenase (NAD+) activity
Species: Macaca mulatta
Database: Gene Ontology annotations
Description: Catalysis of the reaction: a (3R)-3-hydroxyacyl-CoA + NAD+ = a 3-oxoacyl-CoA + NADH + H+.
Identifier: GO:0106386
Synonyms: (3R)-hydroxyacyl-CoA dehydrogenase (NAD) activity; (3R)-hydroxyacyl-CoA dehydrogenase (NAD+) activity
Parent terms: is a oxidoreductase activity, acting on the CH-OH group of donors, NAD or NADP as acceptor
Aspect: molecular function
Evidence codes: IBA biological aspect of ancestor; IEA electronic annotation

Genes annotated directly (2):
- HSD17B8 (hydroxysteroid 17-beta dehydrogenase 8): enables, IEA
- HSD17B4 (hydroxysteroid 17-beta dehydrogenase 4): enables, IBA; IEA
